TELO2 (Homo sapiens): relations recorded in curated interaction databases

TELO2 interacts with AIFM1 (BioGRID) [PMID 33961781]; AK2 (BioGRID) [PMID 22939629]; APC (IntAct/BioGRID) [PMID 26496610]; APLNR (BioGRID) [PMID 33961781]; AQP3 (BioGRID) [PMID 33961781]; AR (BioGRID) [PMID 32814769]; ATF2 (BIND) [PMID 15546613]; ATM (IntAct/BioGRID) [PMID 18160036, 20427287, 20801936, 34838521]; ATR (IntAct/BioGRID) [PMID 17384638, 18160036, 19097996, 20427287, 20801936]; ATRIP (BioGRID) [PMID 17384638]; ATXN3 (IntAct) [PMID 32814053]; BRD1 (BioGRID) [PMID 31753913]; BSG (IntAct/BioGRID) [PMID 26186194, 28514442, 33961781, 34709727]; C5AR2 (IntAct/BioGRID) [PMID 28514442]; C9orf78 (BioGRID) [PMID 35241646]; CACNA1A (IntAct/BioGRID) [PMID 21078624]; CCNF (BioGRID) [PMID 36114006]; CD274 (BioGRID) [PMID 32941674]; CDC42 (BioGRID) [PMID 31871319]; CFTR (IntAct) [PMID 26618866, 36012204]; CHRM3 (IntAct/BioGRID) [PMID 28514442]; CIAO2A (BioGRID) [PMID 33961781]; CLDN10 (BioGRID) [PMID 33961781]; CLEC16A (BioGRID) [PMID 36538041]; CLN3 (IntAct/BioGRID) [PMID 20562859].
TELO2 interacts with CLN6 (IntAct) [PMID 30177828]; COPB2 (BioGRID) [PMID 22863883]; COPG1 (BioGRID) [PMID 22863883]; CORO1B (BioGRID) [PMID 22939629]; CRKL (IntAct/BioGRID) [PMID 26496610]; CTDP1 (IntAct/BioGRID) [PMID 31240132]; CUL3 (BioGRID) [PMID 35563538]; D2HGDH (BioGRID) [PMID 33961781]; DNAAF10 (BioGRID) [PMID 28561026]; DNAJB1 (IntAct/BioGRID) [PMID 20801936]; DNAJC7 (BioGRID) [PMID 33957083]; DSP (IntAct/BioGRID) [PMID 26496610]; DUSP2 (BioGRID) [PMID 28675297]; DUSP7 (BioGRID) [PMID 28675297]; E2F4 (BIND) [PMID 11799067, 15525513, 15782160]; EEF1AKMT3 (BioGRID) [PMID 33961781]; EGFR (BioGRID) [PMID 23956138]; EGLN3 (BioGRID) [PMID 26972000]; ELK1 (IntAct/BioGRID) [PMID 31980649]; ESR1 (BIND) [PMID 15345050]; F2RL1 (BioGRID) [PMID 33961781]; FAAP24 (BioGRID) [PMID 18995830]; FAM174A (BioGRID) [PMID 33961781]; FANCM (BioGRID) [PMID 18995830, 20064461]; FBXO9 (IntAct/DIP) [PMID 23263282].
TELO2 interacts with FPR1 (BioGRID) [PMID 33961781]; GARRE1 (BioGRID) [PMID 29395067]; GPR182 (BioGRID) [PMID 33961781]; GPR45 (BioGRID) [PMID 33961781]; GPR55 (BioGRID) [PMID 33961781]; H3-4 (BIND) [PMID 16025112]; HAX1 (BioGRID) [PMID 32877691]; HIF1A (BioGRID) [PMID 27320910]; HLA-B (BioGRID) [PMID 33961781]; HSPA1A (IntAct) [PMID 20801936]; HSPA1B (IntAct) [PMID 20801936]; HSPA4 (BioGRID) [PMID 20801936]; HTR6 (BioGRID) [PMID 23027611]; IRAK1 (IntAct/BioGRID) [PMID 32707033]; IRF3 (BioGRID) [PMID 33961781]; JUN (BIND) [PMID 15546613]; KAT5 (IntAct) [PMID 16169070]; KRT15 (IntAct/BioGRID) [PMID 21516116]; LMBR1L (BioGRID) [PMID 31073040]; LRRK2 (IntAct) [PMID 31046837]; MAGED1 (IntAct/BioGRID) [PMID 17353931]; MAPK6 (IntAct/BioGRID) [PMID 26972000]; MASTL (IntAct/BioGRID) [PMID 26496610]; MFSD4A (BioGRID) [PMID 33961781]; MGARP (BioGRID) [PMID 33961781].
TELO2 interacts with MTOR (IntAct/DIP/BioGRID) [PMID 18160036, 20801936, 23263282, 34171383]; NPTN (BioGRID) [PMID 33961781]; NPY2R (IntAct/BioGRID) [PMID 28514442]; NTRK1 (BioGRID) [PMID 25921289]; OPALIN (BioGRID) [PMID 33961781]; P2RY10 (BioGRID) [PMID 33961781]; P2RY8 (BioGRID) [PMID 33961781]; PANX1 (BioGRID) [PMID 34079125]; PEX3 (BioGRID) [PMID 34079125]; PIDD1 (BioGRID) [PMID 21415862]; PIH1D1 (IntAct/BioGRID) [PMID 22863883, 24656813]; PLD3 (BioGRID) [PMID 35007762]; PLEKHA4 (BioGRID) [PMID 31091453]; POLR2A (BIND) [PMID 15899964]; PPARD (BioGRID) [PMID 33961781]; PPM1L (IntAct) [PMID 27880917]; PPP4R3A (BioGRID) [PMID 22863883]; PRKDC (IntAct/BioGRID) [PMID 18160036, 20427287, 20801936]; PRKN (BioGRID) [PMID 35509820]; PROKR1 (BioGRID) [PMID 33961781]; PSMD6 (IntAct/BioGRID) [PMID 17353931]; PTPMT1 (BioGRID) [PMID 28675297]; PTPRH (BioGRID) [PMID 28675297]; PTPRN2 (IntAct/BioGRID) [PMID 27880917, 28675297]; PTPRU (BioGRID) [PMID 28675297].
TELO2 interacts with RBL2 (BIND) [PMID 15525513]; RHOF (BioGRID) [PMID 31871319]; RICTOR (IntAct/DIP/BioGRID) [PMID 23263282, 24036451, 33416177]; RPAP3 (IntAct/BioGRID) [PMID 20801936, 24656813]; RPS27A (DIP) [PMID 23263282]; RPS6KA1 (BioGRID) [PMID 31678930]; RPS6KA2 (BioGRID) [PMID 31678930]; RPTOR (IntAct/DIP/BioGRID) [PMID 23263282, 24036451]; RUFY1 (BioGRID) [PMID 22863883]; RUVBL1 (IntAct/BioGRID) [PMID 20371770, 20801936]; RUVBL2 (IntAct/BioGRID) [PMID 17643375, 20801936]; SDC3 (BioGRID) [PMID 28675297]; SENP3 (BioGRID) [PMID 26511642]; SLC16A11 (IntAct) [PMID 28666119]; SLC18A2 (BioGRID) [PMID 33961781]; SLC2A1 (BioGRID) [PMID 33961781]; SMAD4 (BioGRID) [PMID 31932471]; SMG1 (IntAct/BioGRID) [PMID 18160036, 20427287]; SP1 (BIND) [PMID 3040262]; SPRTN (BioGRID) [PMID 33567341]; STIP1 (BioGRID) [PMID 33239621]; TAF1 (BIND) [PMID 15899964, 15988478]; TANK (IntAct/BioGRID) [PMID 30561431]; TFAP2A (BIND) [PMID 3040262]; TIPARP (BioGRID) [PMID 35439318].
TELO2 interacts with TMPRSS4 (BioGRID) [PMID 34709727]; TNIP2 (IntAct/BioGRID) [PMID 30561431]; TOPBP1 (BioGRID) [PMID 19097996]; TPM4 (BioGRID) [PMID 22939629]; TRIM66 (BioGRID) [PMID 31753913]; TRIM67 (BioGRID) [PMID 36215168]; TRRAP (IntAct/BioGRID) [PMID 18160036, 20427287]; TSC22D1 (IntAct) [PMID 17353931]; TSPAN8 (BioGRID) [PMID 33961781]; TTI1 (IntAct/DIP/BioGRID) [PMID 20371770, 20427287, 20801936, 20810650, 22863883, 23263282 and 1 more]; TTI2 (IntAct/BioGRID) [PMID 20801936, 20810650]; TULP3 (BioGRID) [PMID 33187986]; UBA52 (DIP) [PMID 23263282]; UBB (DIP) [PMID 23263282]; UBC (IntAct/DIP) [PMID 23263282]; UBQLN2 (BioGRID) [PMID 33277362]; UBXN6 (BioGRID) [PMID 33961781]; UNC93B1 (IntAct/BioGRID) [PMID 30833792]; VCP (BioGRID) [PMID 23383273]; VPS33A (BioGRID) [PMID 29778605]; XPO1 (BioGRID) [PMID 26673895]; YBX1 (BIND) [PMID 15750632]; ZEB1 (BIND) [PMID 15674322].
TELO2 is in a complex with TTI1 (IntAct) [PMID 14681455, 20810650]; TTI2 (IntAct) [PMID 14681455, 20810650].